Disease: hereditary spastic paraplegia 30B
Species: Rattus norvegicus
Database: Rat Genome Database disease ontology annotations
Description: A hereditary spastic paraplegia 30 that has material basis in homozygous mutation in the KIF1A gene on chromosome 2q37.
Identifier: DOID:0070646
Synonyms: autosomal recessive spastic paraplegia 30; autosomal recessive spastic paraplegia 30B; SPG30B
Parent terms: is a autosomal recessive disease; is a hereditary spastic paraplegia 30
Evidence codes: ISO sequence orthology

Genes annotated directly (1):
- Kif1a (kinesin family member 1A): ISO from CTD; ISO from OMIM; ISO from ClinVar PMID:22258533
